Skin-cell Of Skeletal Muscle
Homo sapiens, Enrichr library Tabula Sapiens

Set type: marker genes of a cell type
Resource: https://tabula-sapiens-portal.ds.czbiohub.org/

Genes (100):
RPS21 MT-ATP6 RPLP1 VIM CRYAB RPL30 TAGLN LGALS1 ACTG2 RPS25 TXNIP MT-ND4 TPT1 PFN1 TPM2 RPL6 RPS24 MT-CO1 RPL21 MT-ND1 RPS23 RPL11 RPL29 MYH11 RPS27A
MT-ND3 DSTN RPS15 CSRP1 RPS3A PTMA RPL3 HSP90AA1 RPL41 MT-CO3 RPS7 RHOB FTL RPL35 CD63 RPL9 MT-ND2 RPS2 RPL36 RPS3 TPM1 FLNA RPS8 CALD1 RPS19
CNN1 MYL6 ACTA2 C11orf96 RPL37A RPS6 RPL12 TPM4 RPL35A RPL8 RPL15 RPL7A EEF1A1 HSP90AB1 RPS27 RPL18 CEBPD RPL14 RPL19 RPS4X FAU S100A6 HSPB1 FTH1 GADD45B
MYL9 RPL18A EIF1 RPLP2 RPL32 MYLK RPS5 RPL37 RPL26 DES RPS16 RPL10A RPL39 MT-CYB H3-3B RPS14 RPS13 RPL34 MT-CO2 RPL23A MT2A RPS18 GAPDH RPS15A RPL5
